Organism: Homo sapiens
Source: miEAA, GO Annotations indirect mature

microRNAs (74):
- hsa-let-7b-5p
- hsa-miR-122b-5p
- hsa-miR-1252-5p
- hsa-miR-1289
- hsa-miR-140-3p
- hsa-miR-142-3p
- hsa-miR-143-3p
- hsa-miR-192-5p
- hsa-miR-199a-3p
- hsa-miR-199b-3p
- hsa-miR-215-5p
- hsa-miR-218-5p
- hsa-miR-222-5p
- hsa-miR-24-3p
- hsa-miR-25-3p
- hsa-miR-3125
- hsa-miR-3129-5p
- hsa-miR-3154
- hsa-miR-3195
- hsa-miR-32-5p
- hsa-miR-326
- hsa-miR-331-3p
- hsa-miR-342-5p
- hsa-miR-34a-5p
- hsa-miR-361-5p
- hsa-miR-3611
- hsa-miR-363-3p
- hsa-miR-367-3p
- hsa-miR-3916
- hsa-miR-3927-3p
- hsa-miR-4292
- hsa-miR-4422
- hsa-miR-4433b-3p
- hsa-miR-4484
- hsa-miR-4533
- hsa-miR-4651
- hsa-miR-4664-5p
- hsa-miR-4710
- hsa-miR-4712-3p
- hsa-miR-4722-5p
- hsa-miR-4755-3p
- hsa-miR-4770
- hsa-miR-4779
- hsa-miR-5092
- hsa-miR-518a-5p
- hsa-miR-527
- hsa-miR-548an
- hsa-miR-548aw
- hsa-miR-5681b
- hsa-miR-608
- hsa-miR-6088
- hsa-miR-6165
- hsa-miR-646
- hsa-miR-648
- hsa-miR-6737-5p
- hsa-miR-6747-5p
- hsa-miR-6768-3p
- hsa-miR-6791-5p
- hsa-miR-6802-5p
- hsa-miR-6804-5p
- hsa-miR-6812-5p
- hsa-miR-6815-5p
- hsa-miR-6819-5p
- hsa-miR-6828-5p
- hsa-miR-6831-5p
- hsa-miR-6835-3p
- hsa-miR-6852-5p
- hsa-miR-6859-5p
- hsa-miR-6865-5p
- hsa-miR-7155-5p
- hsa-miR-8060
- hsa-miR-92a-3p
- hsa-miR-92b-3p
- hsa-miR-936

microRNA set: UMP salvage (GO:0044206)
